Organism: Canis lupus familiaris
Source: Gene Ontology annotations
Aspect: biological process
Evidence codes: IEA electronic annotation; ISS sequence or structural similarity

Genes annotated directly (1):
- DRD2 (dopamine receptor D2): involved in, IEA; ISS

GO term: regulation of defecation
Any process that modulates the frequency, rate or extent of defecation.
Identifier: GO:2000292
Parent terms: is a regulation of digestive system process; is a regulation of excretion
Regulates: regulates defecation
